# cardiolipin biosynthetic process

Organism: Homo sapiens
Source: Harmonizome dataset GO Biological Process Annotations 2015
Set type: biological process

The chemical reactions and pathways resulting in the formation of cardiolipin, 1,3-bis(3-phosphatidyl)glycerol. (Gene Ontology, GO_0032049)

Genes (7):
CRLS1 PGS1 PLA2G6 PTPMT1 SLC27A1 TAFAZZIN TAMM41

Link: http://amigo.geneontology.org/amigo/term/GO:0032049
